Pea15a
Mus musculus, miEAA, miRTarBase mature

microRNAs (7):
mmu-miR-149-5p, mmu-miR-155-5p, mmu-miR-301b-3p, mmu-miR-9-5p, mmu-miR-124-3p, mmu-miR-223-3p, mmu-miR-19b-3p
